# ATP-dependent peptidase activity

Organism: Escherichia coli K-12
Source: Gene Ontology annotations
Aspect: molecular function
Evidence codes: IBA biological aspect of ancestor; IDA direct assay; IEA electronic annotation; ISS sequence or structural similarity

Catalysis of the hydrolysis of peptide bonds, driven by ATP hydrolysis.

Genes annotated directly (9):
- clpA (ATP-dependent Clp protease ATP-binding subunit ClpA): enables, IDA PMID:9573050
- clpP (ATP-dependent Clp protease proteolytic subunit): enables, IDA PMID:14536075; IDA PMID:9573050; IEA; IBA
- clpX (ATP-dependent Clp protease ATP-binding subunit ClpX): enables, IDA PMID:14536075; IDA PMID:8226769; IDA PMID:9573050
- ftsH (ATP-dependent zinc metalloprotease FtsH): enables, IDA PMID:7781608; IDA PMID:8980112; IEA; IBA
- hslU (ATPase component of the HslVU protease): contributes to, IDA PMID:10693812
- hslV (peptidase component of the HslVU protease): contributes to, IDA PMID:10693812
- lon (Lon protease): enables, IDA PMID:6458036; IDA PMID:9720920; IEA
- ycbZ (putative ATP-dependent protease YcbZ): enables, IEA
- yifB (putative magnesium chelatase YifB): enables, ISS PMID:15037234

Complexes and other annotated entities (3):
- Endopeptidase ClpAP complex: enables, IDA PMID:19368884
- Endopeptidase ClpXP complex: enables, IDA PMID:19368884
- HslUV protease complex: enables, IDA PMID:11114186

Identifier: GO:0004176
Parent terms: is a peptidase activity; is a ATP-dependent activity
